Organism: Homo sapiens
Source: Harmonizome dataset HMDB Metabolites of Enzymes
Set type: metabolite
Association: protein-metabolite associations by manual literature curation
Measurement: association by literature curation

Genes (19):
GUSB, UGT1A1, UGT1A10, UGT1A3, UGT1A4, UGT1A5, UGT1A6, UGT1A7, UGT1A8, UGT1A9, UGT2A1, UGT2A3, UGT2B10, UGT2B11, UGT2B15, UGT2B17, UGT2B28, UGT2B4, UGT2B7

Gene set: 11-Oxo-androsterone glucuronide
Link: http://www.hmdb.ca/metabolites/HMDB10338
